Resident memory T cell, Skin
Homo sapiens, CellMarker 2.0

Papers: Single-cell transcriptome analysis reveals the dynamics of human immune cells during early fetal skin development. Cell reports 2021 (PMID 34380039)
Tissue: Skin
Condition: normal

Marker genes (3):
- F13A1 (coagulation factor XIII A chain): experiment (PMID 34380039)
- LYVE1 (lymphatic vessel endothelial hyaluronan receptor 1): experiment (PMID 34380039)
- MRC1 (mannose receptor C-type 1): experiment (PMID 34380039)
